nucleolus
Sus scrofa, Gene Ontology annotations

A small, dense body one or more of which are present in the nucleus of eukaryotic cells. It is rich in RNA and protein, is not bounded by a limiting membrane, and is not seen during mitosis. Its prime function is the transcription of the nucleolar DNA into 45S ribosomal-precursor RNA, the processing of this RNA into 5.8S, 18S, and 28S components of ribosomal RNA, and the association of these components with 5S RNA and proteins synthesized outside the nucleolus. This association results in the formation of ribonucleoprotein precursors; these pass into the cytoplasm and mature into the 40S and 60S subunits of the ribosome.

Identifier: GO:0005730
Parent terms: is a intracellular membraneless organelle; part of nuclear lumen
Child terms with annotated genes: RNA polymerase I transcription regulator complex (4); fibrillar center (88); granular component (4); nucleolar ribonuclease P complex (8); RNA polymerase I complex (13); box H/ACA snoRNP complex (5); small-subunit processome (68); Pwp2p-containing subcomplex of 90S preribosome (5); t-UTP complex (2); UTP-C complex (2); Mpp10 complex (3); eNoSc complex (1); PeBoW complex (3); B-WICH complex (5)
Aspect: cellular component
Evidence codes: IBA biological aspect of ancestor; IEA electronic annotation; ISS sequence or structural similarity

Genes annotated directly (10):
- MYG1 (MYG1 exonuclease): is active in, IEA
- RRN3 (RRN3 homolog, RNA polymerase I transcription factor): part of, IEA
- FBLL1 (fibrillarin like rRNA 2'-O-methyltransferase 1): is active in, IEA | located in, IEA
- TRMT1L (tRNA methyltransferase 1 like): is active in, IEA | located in, IEA
- ADAR (adenosine deaminase RNA specific): is active in, IBA; IEA | located in, IEA
- STAT1 (signal transducer and activator of transcription 1): located in, ISS
- TP53 (tumor protein p53): located in, ISS
- AKAP8 (A-kinase anchoring protein 8): part of, IEA
- TRAIP (TRAF interacting protein): located in, IEA | part of, IEA
- DNAJC2 (DnaJ heat shock protein family (Hsp40) member C2): part of, IEA

Genes annotated directly: is active in, IBA | located in, IEA (93):
- FRG1 (FSHD region gene 1)
- DDX54 (DEAD-box helicase 54)
- NOP16 (NOP16 nucleolar protein)
- SURF6 (surfeit 6)
- RRP36 (ribosomal RNA processing 36)
- DHX37 (DEAH-box helicase 37)
- NSUN5 (NOP2/Sun RNA methyltransferase 5)
- CDKN2AIP (CDKN2A interacting protein)
- PUM3 (pumilio RNA binding family member 3)
- ZCCHC9 (zinc finger CCHC-type containing 9)
- ARID4B (AT-rich interaction domain 4B)
- NOP53 (NOP53 ribosome biogenesis factor)
- GNL2 (G protein nucleolar 2)
- MDFIC (MyoD family inhibitor domain containing)
- DHX9 (DExH-box helicase 9)
- NSA2 (NSA2 ribosome biogenesis factor)
- EXOSC4 (exosome component 4)
- RBIS (ribosomal biogenesis factor)
- ENDOV (endonuclease V)
- WDR43 (WD repeat domain 43)
- IMP4 (IMP U3 small nucleolar ribonucleoprotein 4)
- FTSJ3 (FtsJ RNA 2'-O-methyltransferase 3)
- POU2F2 (POU class 2 homeobox 2)
- DDX55 (DEAD-box helicase 55)
- NIP7 (nucleolar pre-rRNA processing protein NIP7)
- NKRF (NFKB repressing factor)
- URB2 (URB2 ribosome biogenesis homolog)
- DDX56 (DEAD-box helicase 56)
- MDM2 (MDM2 proto-oncogene)
- EXOSC6 (exosome component 6)
- WDR75 (WD repeat domain 75)
- MNDA (myeloid cell nuclear differentiation antigen)
- NUSAP1 (nucleolar and spindle associated protein 1)
- RPF1 (ribosome production factor 1 homolog)
- NOLC1 (nucleolar and coiled-body phosphoprotein 1)
- TSR1 (TSR1 ribosome maturation factor)
- PAK1IP1 (PAK1 interacting protein 1)
- GTPBP4 (GTP binding protein 4)
- MAK16 (MAK16 homolog)
- ABT1 (activator of basal transcription 1)
- NLE1 (notchless homolog 1)
- LYAR (Ly1 antibody reactive)
- BRIX1 (biogenesis of ribosomes BRX1)
- SPTY2D1 (SPT2 chromatin protein domain containing 1)
- GNL3L (G protein nucleolar 3 like)
- DDX18 (DEAD-box helicase 18)
- POP5 (POP5 homolog, ribonuclease P/MRP subunit)
- TBL3 (transducin beta like 3)
- DHX33 (DEAH-box helicase 33)
- A0A287BJ29
- CCDC86 (coiled-coil domain containing 86)
- DDX50 (DExD-box helicase 50)
- RBM19 (RNA binding motif protein 19)
- URB1 (URB1 ribosome biogenesis homolog)
- RPS19BP1 (ribosomal protein S19 binding protein 1)
- GRWD1 (glutamate rich WD repeat containing 1)
- NOL7 (nucleolar protein 7)
- PARP2 (poly(ADP-ribose) polymerase 2)
- BYSL (bystin like)
- RIOX1 (ribosomal oxygenase 1)
- NOL11 (nucleolar protein 11)
- MRTO4 (MRT4 homolog, ribosome maturation factor)
- TCOF1 (treacle ribosome biogenesis factor 1)
- NOP2 (NOP2 nucleolar protein)
- SDAD1 (SDA1 domain containing 1)
- DDX21 (DExD-box helicase 21)
- DDX27 (DEAD-box helicase 27)
- BMS1 (BMS1 ribosome biogenesis factor)
- C1D (C1D nuclear receptor corepressor)
- WDR74 (WD repeat domain 74)
- ZCCHC4 (zinc finger CCHC-type containing 4)
- RPF2 (ribosome production factor 2 homolog)
- A0A8W4FC26
- RRP12 (ribosomal RNA processing 12 homolog)
- EBNA1BP2 (EBNA1 binding protein 2)
- ERI1 (exoribonuclease 1)
- MYBBP1A (MYB binding protein 1a)
- RBM28 (RNA binding motif protein 28)
- UPF3B (UPF3B regulator of nonsense mediated mRNA decay)
- UTP15 (UTP15 small subunit processome component)
- DDX24 (DEAD-box helicase 24)
- NPM3 (nucleophosmin/nucleoplasmin 3)
- KRI1 (KRI1 homolog)
- FAM32A (family with sequence similarity 32 member A)
- NOM1 (nucleolar protein with MIF4G domain 1)
- TENT4B (terminal nucleotidyltransferase 4B)
- RRS1 (ribosome biogenesis regulator 1 homolog)
- PARP1 (poly(ADP-ribose) polymerase 1)
- DNTTIP2 (deoxynucleotidyltransferase terminal interacting protein 2)
- PRKRIP1 (PRKR interacting protein 1)
- GEMIN4 (gem nuclear organelle associated protein 4)
- LLPH (LLP homolog, long-term synaptic facilitation factor)
- NPM1 (nucleophosmin 1)

Genes annotated directly: located in, IEA (470):
MTUS1, UBTF, MAD2L1BP, REV3L, UTP11, ALKBH2, NF1, CCND2, RXRB, RPS26, NOL8, PPM1D, RNF169, DGCR8, SLX9, ZNF106, TAF13, RNF20, PPID, HDHD3, MAGEH1, RPS6KA3, REV1, CDKN1A, EMX1,
ATF3, PIK3CB, SNRNP35, RGS2, PNKP, TNPO1, PLK4, RAN, EXOSC7, RBMX2, SUB1, EXOSC3, POP4, FMR1, EN2, BATF3, PRMT6, XIAP, TAF1A, ZNF346, RPS14, KRR1, SMARCB1, TLK2, WDR12,
NUFIP1, DDX49, PWP1, ABHD14B, SETX, ZNF554, ILF3, TMX1, FGF18, BRF2, FGF22, POLR1H, KAT5, ATF6B, NHP2, MIR664, SENP5, DROSHA, METTL22, PARN, MAPKBP1, PIH1D1, Sus scrofa (pig) Small nucleolar RNA U3 (ENSSSCG00000045814.1), WT1, ISG20L2,
PLSCR1, PNO1, SMAD2, XPO1, SRP68, RPS16, VHL, BEND3, XRCC6, SPTBN1, CDK8, LOC100620498, FMN2, MDN1, TOE1, ADARB1, ILF2, NONO, WEE1, ZEB1, KLHL7, RGS12, TSEN15, RGCC, DFFB,
BAZ2A, KIF20B, WDR55, ATXN1, MPHOSPH10, ANG, POLR1F, METTL18, RPS23, LDB2, THAP2, APTX, SBDS, NGDN, ELP3, GLI2, RPL26, HECTD1, STK24, TWIST2, MEAF6, BMAL2, RRP1B, GLE1, RSL1D1,
TERF1, PYM1, PRDM5, RBL2, EIF6, SSRP1, MED27, NEK11, CMAS, TAF1C, ABL1, NOC4L, FBL, HABP4, POLR1B, Sus scrofa (pig) Small nucleolar RNA U3 (ENSSSCG00000061473.1), RPS27A, TMUB1, ZMYND8, ZFP91, HAND1, ZNF800, ARID5A, PIMREG, PWP2,
L3MBTL3, POLR1E, LOC102160361, POLR2I, RARA, SPRN, DDX47, NVL, ZNF771, HUS1, IFI35, DDX31, NRIP1, PPAN, PAX9, PHLDA1, RBM4B, Sus scrofa (pig) snoRNA (ENSSSCG00000052388.1), TNP2, CAPG, XRCC5, NOP14, CCNO, SETD7, GET3,
UTP18, EEF1A1, UTP20, PTPN11, SMUG1, H1-10, CHD3, DDX11, SMARCA4, WDR18, WRN, JMJD6, RPAP2, MIDN, OARD1, EME1, UCHL5, WDR3, RTF2, DIS3, RRP1, SMC2, TOP2B, POLR1A, Sus scrofa (pig) Small nucleolar RNA U3 (ENSSSCG00000057963.1),
ZSCAN26, C14H12orf43, ITPR3, PELI1, EXOSC9, RPS9, CSTB, FIRRM, UTP23, FAM133B, MBIP, DEDD, NOC3L, MCRS1, ETV4, SCAF11, PLCZ1, ZZZ3, SRP19, TSPYL1, NTRK3, TAOK2, POP1, CAMKMT, SNAPC1,
EIPR1, NFX1, ERF, TCIM, OSBPL3, ITPR1, RPS3, ZBTB11, DDX23, POP7, BLM, RRP7A, EXOSC8, NOL10, MORF4L2, RPP30, PELP1, NAT10, PPIL1, UTP6, FBXO11, GCFC2, ARL6IP4, ZMAT3, RCC2,
RASL11A, CIAPIN1, GZF1, TULP3, HJURP, A0A287B0N5, HMGA2, RRP9, MARS1, TDP2, NOP56, RPS17, GTPBP10, FANCD2, PPP1CB, SPG11, ZNF175, TEX10, RPL7L1, ARFGEF1, MYSM1, XRCC1, A0A5G2QAN6, RESF1, TSPYL2,
USP36, SNU13, N4BP1, FEN1, ZNF622, SMG6, TXK, NUDT16, Sus scrofa (pig) snoRNA (ENSSSCG00000062413.1), THUMPD3, MIR6516, NOL12, NIFK, ZNF692, FCF1, SFR1, SIN3A, NSD2, TFIP11, RPL23, CDK4, UBE2M, RPP38, NAA50, ZNF16,
REXO4, SPC24, ATF6, A0A5G2QX73, PRKDC, MIR1839, ZNF404, RPS10, LRWD1, C11orf98, DDX5, ZNF444, EDF1, PIN4, NF2, SUZ12, RBM4, UTP25, XRN2, LAS1L, Sus scrofa (pig) snoRNA (ENSSSCG00000061739.1, ENSSSCG00045019629.1), RPS28, SAP30L, BUD23, PIM1,
RCL1, DNAJC21, YAP1, NOVA1, SLBP, MOB2, A0A5G2RA26, PHF8, PNMA2, ESF1, IMP3, HEATR1, HIRIP3, KLF6, AATF, BOP1, PTPN6, EXOSC10, CCDC137, MYCN, TSEN34, DAXX, ATM, A0A5G2QZJ6, DDX52,
STAG3, SENP3, TRA2A, A0A287AJR4, REXO5, NCL, A0A8W4FJB2, NOP10, A0A4X1TRA8, RPS27L, OLA1, PPP1CC, RPS3A, POLR1G, GON7, NOL9, ZBED6, PML, CEP85, A0A5G2REG7, ZNF577, NOAZFP, LIN28B, ATXN1L, GNL3,
RPP25, TERT, PHF6, CHP2, FST, S100A16, PHF2, MAP1S, ZNF593, LDOC1, ZBTB14, GPER1, ZFP69B, APEX1, TMA16, RRP8, GAR1, ZCCHC7, SRBD1, NOP58, KIF18B, UTP14A, E2F8, NOL6, UTP4,
RPL27, TUT1, POLR2K, ZPR1, STAU2, MCM10, Sus scrofa (pig) Small nucleolar RNA U3 (ENSSSCG00000056529.1, ENSSSCG00045019643.1), Sus scrofa (pig) Small nucleolar RNA U3 (multiple genes), SF3B3, IPPK, RPS13, CDCA7L, AEN, ZCCHC17, RPS12, PUS1, COIL, ZNF641, FOXM1, PNMA1, STK35, INO80B, CDCA8, FOXI1, ZNF146,
ACTR6, ORC4, INO80E, DDX28, SDCBP2, EMG1, NCAPD2, DCAF13, HMGB2, XPO6, RMP64, EXOSC2, WDR46, RBBP5, Sus scrofa (pig) snoRNA (multiple genes), PLK3, NUB1, TAF1B, PA2G4, DOLK, PLK5, TRMT10A, DGKQ, INKA2, POU5F1,
RPS19, PES1, MUS81, HOXD9, PDCD11, BRWD1, UTP3, DNTTIP1, MACROD2, NRDE2, KDM5A, NSUN2, SAPCD2, AXIN1, SIRT2, CHD7, KNOP1, EXOSC1, NEK2, MTREX

Genes annotated directly: is active in, IBA (25):
- A0A8D0RTA1
- ADAD1 (adenosine deaminase domain containing 1)
- TENT4A (terminal nucleotidyltransferase 4A)
- A0A287B7S8
- PINX1 (PIN2 (TERF1) interacting telomerase inhibitor 1)
- NPM2 (nucleophosmin/nucleoplasmin 2)
- TOP1 (DNA topoisomerase I)
- UPF3A (UPF3A regulator of nonsense mediated mRNA decay)
- PARP3 (poly(ADP-ribose) polymerase family member 3)
- CDC14B (cell division cycle 14B)
- RSL24D1 (ribosomal L24 domain containing 1)
- GPATCH4 (G-patch domain containing 4)
- A0A286ZMZ7
- LIAT1 (ligand of ATE1)
- A0A287BHT2
- A0A8W4FP46
- TTF1 (transcription termination factor 1)
- PERM1 (PPARGC1 and ESRR induced regulator, muscle 1)
- KATNBL1 (katanin regulatory subunit B1 like 1)
- A0A8W4F7R9
- ADARB2 (adenosine deaminase RNA specific B2 (inactive))
- A0A8D1E2B2
- MPHOSPH6 (M-phase phosphoprotein 6)
- ADAD2 (adenosine deaminase domain containing 2)
- NOP9 (NOP9 nucleolar protein)

Genes annotated directly: located in, IEA; ISS (5):
- RPL5 (ribosomal protein L5)
- ISG20 (interferon stimulated exonuclease gene 20)
- CAPN3 (calpain 3)
- MYC (MYC proto-oncogene, bHLH transcription factor)
- PTBP1 (polypyrimidine tract binding protein 1)

Genes annotated directly: located in, ISS; IEA (4):
TOP2A RPL3 RPL11 MED1

Shown not to apply (1):
- H1-8 (H1.8 linker histone): located in, ISS

Complexes and other annotated entities (343):
- lncRNA (ENSSSCG00000041401.2): located in, IEA
- lncRNA (ENSSSCG00000044205.1): located in, IEA
- lncRNA (ENSSSCG00000048420.2): located in, IEA
- lncRNA (ENSSSCG00000048556.2): located in, IEA
- lncRNA (ENSSSCG00000054857.1): located in, IEA
- lncRNA (ENSSSCG00000057394.1): located in, IEA
- lncRNA (ENSSSCG00000060611.1): located in, IEA
- lncRNA (ENSSSCG00000062252.1): located in, IEA
- lncRNA (ENSSSCG00005000835.1): located in, IEA
- lncRNA (ENSSSCG00005017649.1): located in, IEA
- lncRNA (ENSSSCG00005022229.1): located in, IEA
- lncRNA (ENSSSCG00005026847.1): located in, IEA
- lncRNA (ENSSSCG00005029672.1): located in, IEA
- lncRNA (ENSSSCG00005032185.1): located in, IEA
- lncRNA (ENSSSCG00005032223.1): located in, IEA
- lncRNA (ENSSSCG00005033198.1): located in, IEA
- lncRNA (ENSSSCG00005033280.1): located in, IEA
- lncRNA (ENSSSCG00005033346.1): located in, IEA
- lncRNA (ENSSSCG00005041269.1): located in, IEA
- lncRNA (ENSSSCG00015002005.1): located in, IEA
- lncRNA (ENSSSCG00015007700.1, ENSSSCG00060033627.1): located in, IEA
- lncRNA (ENSSSCG00015008985.1): located in, IEA
- lncRNA (ENSSSCG00015009984.1): located in, IEA
- lncRNA (ENSSSCG00015020536.1): located in, IEA
- lncRNA (ENSSSCG00015034743.1): located in, IEA
- lncRNA (ENSSSCG00015038367.1, ENSSSCG00040017371.1): located in, IEA
- lncRNA (ENSSSCG00015046098.1): located in, IEA
- lncRNA (ENSSSCG00015046201.1): located in, IEA
- lncRNA (ENSSSCG00015046414.1): located in, IEA
- lncRNA (ENSSSCG00015062497.1): located in, IEA
- lncRNA (ENSSSCG00015063012.1): located in, IEA
- lncRNA (ENSSSCG00015069794.1): located in, IEA
- lncRNA (ENSSSCG00015072848.1, ENSSSCG00060048064.1): located in, IEA
- lncRNA (ENSSSCG00015080479.1): located in, IEA
- lncRNA (ENSSSCG00025006936.1): located in, IEA
- lncRNA (ENSSSCG00025017318.1): located in, IEA
- lncRNA (ENSSSCG00025022543.1): located in, IEA
- lncRNA (ENSSSCG00025022543.1, ENSSSCG00035040062.1, ENSSSCG00045025208.1): located in, IEA
- lncRNA (ENSSSCG00025024159.1): located in, IEA
- lncRNA (ENSSSCG00025031998.1): located in, IEA
- lncRNA (ENSSSCG00025033969.1): located in, IEA
- lncRNA (ENSSSCG00025051190.1): located in, IEA
- lncRNA (ENSSSCG00025056281.1): located in, IEA
- lncRNA (ENSSSCG00025059353.1): located in, IEA
- lncRNA (ENSSSCG00025072970.1): located in, IEA
- lncRNA (ENSSSCG00025073103.1): located in, IEA
- lncRNA (ENSSSCG00025075333.1): located in, IEA
- lncRNA (ENSSSCG00025076238.1): located in, IEA
- lncRNA (ENSSSCG00030000059.1, ENSSSCG00055017326.1): located in, IEA
- lncRNA (ENSSSCG00030003288.1): located in, IEA
- lncRNA (ENSSSCG00030003719.1): located in, IEA
- lncRNA (ENSSSCG00030011859.1): located in, IEA
- lncRNA (ENSSSCG00030013122.1): located in, IEA
- lncRNA (ENSSSCG00030013231.1): located in, IEA
- lncRNA (ENSSSCG00030023808.1): located in, IEA
- lncRNA (ENSSSCG00030027125.1): located in, IEA
- lncRNA (ENSSSCG00030032216.1): located in, IEA
- lncRNA (ENSSSCG00030032304.1): located in, IEA
- lncRNA (ENSSSCG00030037391.1): located in, IEA
- lncRNA (ENSSSCG00030046153.1): located in, IEA
- lncRNA (ENSSSCG00030047896.1): located in, IEA
- lncRNA (ENSSSCG00030056307.1): located in, IEA
- lncRNA (ENSSSCG00030062541.1): located in, IEA
- lncRNA (ENSSSCG00030063811.1): located in, IEA
- lncRNA (ENSSSCG00030064653.1): located in, IEA
- lncRNA (ENSSSCG00035013441.1, ENSSSCG00065039452.1): located in, IEA
- lncRNA (ENSSSCG00035013836.1): located in, IEA
- lncRNA (ENSSSCG00035023802.1): located in, IEA
- lncRNA (ENSSSCG00035040062.1): located in, IEA
- lncRNA (ENSSSCG00035040587.1, ENSSSCG00055014694.1, ENSSSCG00065014725.1): located in, IEA
- lncRNA (ENSSSCG00035043352.1): located in, IEA
- lncRNA (ENSSSCG00035044527.1): located in, IEA
- lncRNA (ENSSSCG00035044871.1): located in, IEA
- lncRNA (ENSSSCG00035046235.1): located in, IEA
- lncRNA (ENSSSCG00035052006.1): located in, IEA
- lncRNA (ENSSSCG00035053869.1): located in, IEA
- lncRNA (ENSSSCG00035059761.1): located in, IEA
- lncRNA (ENSSSCG00035062994.1): located in, IEA
- lncRNA (ENSSSCG00035077687.1): located in, IEA
- lncRNA (ENSSSCG00035077735.1): located in, IEA
- lncRNA (ENSSSCG00035078776.1, ENSSSCG00055011660.1): located in, IEA
- lncRNA (ENSSSCG00040003053.1): located in, IEA
- lncRNA (ENSSSCG00040006714.1): located in, IEA
- lncRNA (ENSSSCG00040015116.1): located in, IEA
- lncRNA (ENSSSCG00040017371.1): located in, IEA
- lncRNA (ENSSSCG00040017690.1): located in, IEA
- lncRNA (ENSSSCG00040028328.1): located in, IEA
- lncRNA (ENSSSCG00040032027.1): located in, IEA
- lncRNA (ENSSSCG00040044043.1): located in, IEA
- lncRNA (ENSSSCG00040044919.1): located in, IEA
- lncRNA (ENSSSCG00040045900.1): located in, IEA
- lncRNA (ENSSSCG00040049800.1): located in, IEA
- lncRNA (ENSSSCG00040065467.1): located in, IEA
- lncRNA (ENSSSCG00040065933.1): located in, IEA
- lncRNA (ENSSSCG00045008235.1): located in, IEA
- lncRNA (ENSSSCG00045011839.1): located in, IEA
- lncRNA (ENSSSCG00045012584.1): located in, IEA
- lncRNA (ENSSSCG00045016077.1): located in, IEA
- lncRNA (ENSSSCG00045016644.1): located in, IEA
- lncRNA (ENSSSCG00045017262.1): located in, IEA
- lncRNA (ENSSSCG00045027683.1): located in, IEA
- lncRNA (ENSSSCG00045032679.1): located in, IEA
- lncRNA (ENSSSCG00045039464.1): located in, IEA
- lncRNA (ENSSSCG00050000393.1): located in, IEA
- lncRNA (ENSSSCG00050010952.1): located in, IEA
- lncRNA (ENSSSCG00050012842.1): located in, IEA
- lncRNA (ENSSSCG00050013531.1): located in, IEA
- lncRNA (ENSSSCG00050017688.1): located in, IEA
- lncRNA (ENSSSCG00050019404.1): located in, IEA
- lncRNA (ENSSSCG00050036716.1): located in, IEA
- lncRNA (ENSSSCG00050040940.1): located in, IEA
- lncRNA (ENSSSCG00050054634.1): located in, IEA
- lncRNA (ENSSSCG00050055107.1): located in, IEA
- lncRNA (ENSSSCG00050061403.1): located in, IEA
- lncRNA (ENSSSCG00050075781.1): located in, IEA
- lncRNA (ENSSSCG00050077503.1): located in, IEA
- lncRNA (ENSSSCG00055001736.1): located in, IEA
- lncRNA (ENSSSCG00055002807.1): located in, IEA
- lncRNA (ENSSSCG00055004332.1): located in, IEA
- lncRNA (ENSSSCG00055005796.1): located in, IEA
- lncRNA (ENSSSCG00055005858.1): located in, IEA
- lncRNA (ENSSSCG00055018377.1): located in, IEA
- lncRNA (ENSSSCG00055020256.1): located in, IEA
- lncRNA (ENSSSCG00055022930.1): located in, IEA
- lncRNA (ENSSSCG00055024557.1): located in, IEA
- lncRNA (ENSSSCG00055024640.1): located in, IEA
- lncRNA (ENSSSCG00055024826.1): located in, IEA
- lncRNA (ENSSSCG00055028374.1): located in, IEA
- lncRNA (ENSSSCG00055030959.1): located in, IEA
- lncRNA (ENSSSCG00060007169.1): located in, IEA
- lncRNA (ENSSSCG00060008371.1): located in, IEA
- lncRNA (ENSSSCG00060008893.1): located in, IEA
- lncRNA (ENSSSCG00060013491.1): located in, IEA
- lncRNA (ENSSSCG00060030338.1): located in, IEA
- lncRNA (ENSSSCG00060034014.1): located in, IEA
- lncRNA (ENSSSCG00060037094.1): located in, IEA
- lncRNA (ENSSSCG00060063998.1): located in, IEA
- lncRNA (ENSSSCG00060066211.1): located in, IEA
- lncRNA (ENSSSCG00060067372.1): located in, IEA
- lncRNA (ENSSSCG00065007798.1): located in, IEA
- lncRNA (ENSSSCG00065009800.1): located in, IEA
- lncRNA (ENSSSCG00065011037.1): located in, IEA
- lncRNA (ENSSSCG00065012494.1): located in, IEA
- lncRNA (ENSSSCG00065015125.1): located in, IEA
- lncRNA (ENSSSCG00065034010.1): located in, IEA
- lncRNA (ENSSSCG00065034522.1): located in, IEA
- lncRNA (ENSSSCG00065040099.1): located in, IEA
- lncRNA (ENSSSCG00065042616.1): located in, IEA
- lncRNA (ENSSSCG00065057166.1): located in, IEA
- lncRNA (ENSSSCG00065060827.1): located in, IEA
- lncRNA (ENSSSCG00065071174.1): located in, IEA
- lncRNA (ENSSSCG00065077207.1): located in, IEA
- lncRNA (ENSSSCG00070000088.1): located in, IEA
- lncRNA (ENSSSCG00070001344.1): located in, IEA
- lncRNA (ENSSSCG00070002224.1): located in, IEA
- lncRNA (ENSSSCG00070002678.1): located in, IEA
- lncRNA (ENSSSCG00070002781.1): located in, IEA
- lncRNA (ENSSSCG00070003110.1): located in, IEA
- lncRNA (ENSSSCG00070003903.1): located in, IEA
- lncRNA (ENSSSCG00070004608.1): located in, IEA
- lncRNA (ENSSSCG00070004859.1): located in, IEA
- lncRNA (ENSSSCG00070005519.1): located in, IEA
- lncRNA (ENSSSCG00070005576.1): located in, IEA
- lncRNA (ENSSSCG00070005923.1): located in, IEA
- lncRNA (ENSSSCG00070006168.1): located in, IEA
- lncRNA (ENSSSCG00070006275.1): located in, IEA
- lncRNA (ENSSSCG00070006321.1): located in, IEA
- lncRNA (ENSSSCG00070007013.1): located in, IEA
- lncRNA (ENSSSCG00070007079.1): located in, IEA
- lncRNA (ENSSSCG00070007636.1): located in, IEA
- lncRNA (ENSSSCG00070008112.1): located in, IEA
- lncRNA (ENSSSCG00070008838.1): located in, IEA
- lncRNA (ENSSSCG00070009934.1): located in, IEA
- lncRNA (ENSSSCG00070010559.1): located in, IEA
- lncRNA (ENSSSCG00070010573.1): located in, IEA
- lncRNA (ENSSSCG00070010641.1): located in, IEA
- lncRNA (ENSSSCG00070010649.1): located in, IEA
- lncRNA (ENSSSCG00070010655.1): located in, IEA
- lncRNA (ENSSSCG00070010794.1): located in, IEA
- lncRNA (ENSSSCG00070010799.1): located in, IEA
- lncRNA (ENSSSCG00070011116.1): located in, IEA
- lncRNA (ENSSSCG00070011409.1): located in, IEA
- lncRNA (ENSSSCG00070011643.1): located in, IEA
- lncRNA (ENSSSCG00070011651.1): located in, IEA
- lncRNA (ENSSSCG00070011668.1): located in, IEA
- lncRNA (ENSSSCG00070012102.1): located in, IEA
- lncRNA (ENSSSCG00070012395.1): located in, IEA
- lncRNA (ENSSSCG00070012850.1): located in, IEA
- lncRNA (ENSSSCG00070013429.1): located in, IEA
- lncRNA (ENSSSCG00070013436.1): located in, IEA
- lncRNA (ENSSSCG00070013443.1): located in, IEA
- lncRNA (ENSSSCG00070014723.1): located in, IEA
- lncRNA (ENSSSCG00070015541.1): located in, IEA
- lncRNA (ENSSSCG00070015949.1): located in, IEA
- lncRNA (ENSSSCG00070016547.1): located in, IEA
- lncRNA (ENSSSCG00070017346.1): located in, IEA
- lncRNA (ENSSSCG00070018975.1): located in, IEA
- lncRNA (ENSSSCG00070019002.1): located in, IEA
- lncRNA (ENSSSCG00070019018.1): located in, IEA
- lncRNA (ENSSSCG00070019029.1): located in, IEA
- lncRNA (ENSSSCG00070023656.1): located in, IEA
- lncRNA (ENSSSCG00070024738.1): located in, IEA
- lncRNA (ENSSSCG00070025011.1): located in, IEA
- miRNA (multiple genes): located in, IEA
- partial small cajal body-specific RNA 17: located in, IEA
- PIILA: located in, IEA
- pSNORD104: located in, IEA
- pSNORD121A: located in, IEA
- pSNORD19B: located in, IEA
- pSNORD26: located in, IEA
- pSNORD3 cluster: located in, IEA
- pSNORD4B: located in, IEA
- pSNORD54: located in, IEA
- scRNA (ENSSSCG00005001098.1): located in, IEA
- scRNA (ENSSSCG00005005228.1): located in, IEA
- scRNA (ENSSSCG00005005742.1, ENSSSCG00035003960.1): located in, IEA
- scRNA (ENSSSCG00005038445.1): located in, IEA
- scRNA (ENSSSCG00005042720.1, ENSSSCG00050059429.1): located in, IEA
- scRNA (ENSSSCG00015005676.1): located in, IEA
- scRNA (ENSSSCG00015036544.1): located in, IEA
- scRNA (ENSSSCG00015067245.1, ENSSSCG00030038383.1, ENSSSCG00040062566.1, ENSSSCG00060041019.1): located in, IEA
- scRNA (ENSSSCG00030009772.1): located in, IEA
- scRNA (ENSSSCG00030016904.1): located in, IEA
- scRNA (ENSSSCG00030074381.1): located in, IEA
- scRNA (ENSSSCG00050073828.1): located in, IEA
- scRNA (ENSSSCG00060036425.1): located in, IEA
- scRNA (ENSSSCG00060047583.1): located in, IEA
- scRNA (ENSSSCG00060069815.1): located in, IEA
- scRNA (ENSSSCG00065072302.1, ENSSSCG00070008933.1): located in, IEA
- scRNA (ENSSSCG00070002354.1): located in, IEA
- scRNA (multiple genes): located in, IEA
- Small nucleolar RNA SNORA70 (ENSSSCG00005000329.1): located in, IEA
- Small nucleolar RNA SNORA70 (ENSSSCG00015021314.1): located in, IEA
- Small nucleolar RNA SNORA70 (ENSSSCG00015050696.1, ENSSSCG00040003341.1, ENSSSCG00060052519.1): located in, IEA
- Small nucleolar RNA SNORA70 (ENSSSCG00030038817.1): located in, IEA
- Small nucleolar RNA SNORA70 (ENSSSCG00030052028.1): located in, IEA
- Small nucleolar RNA SNORA70 (ENSSSCG00040064404.1): located in, IEA
- Small nucleolar RNA SNORA70 (ENSSSCG00070021424.1): located in, IEA
- Small nucleolar RNA SNORA70 (ENSSSCG00070025296.1): located in, IEA
- Small nucleolar RNA SNORA71 (ENSSSCG00055015369.1): located in, IEA
- Small nucleolar RNA SNORA72 (ENSSSCG00005039540.1): located in, IEA
- Small nucleolar RNA SNORD116 (ENSSSCG00015034002.1): located in, IEA
- Small nucleolar RNA SNORD116 (ENSSSCG00030032200.1): located in, IEA
- Small nucleolar RNA SNORD116 (ENSSSCG00030053193.1): located in, IEA
- Small nucleolar RNA SNORD116 (ENSSSCG00070004214.1): located in, IEA
- Small nucleolar RNA U3 (ENSSSCG00005003479.1): located in, IEA
- Small nucleolar RNA U3 (ENSSSCG00005016729.1): located in, IEA
- Small nucleolar RNA U3 (ENSSSCG00005018421.1, ENSSSCG00015068857.1, ENSSSCG00040068548.1): located in, IEA
- Small nucleolar RNA U3 (ENSSSCG00015016101.1, ENSSSCG00030049647.1): located in, IEA
- Small nucleolar RNA U3 (ENSSSCG00015025841.1): located in, IEA
- Small nucleolar RNA U3 (ENSSSCG00025060127.1): located in, IEA
- Small nucleolar RNA U3 (ENSSSCG00030024296.1): located in, IEA
- Small nucleolar RNA U3 (ENSSSCG00030047053.1): located in, IEA
- Small nucleolar RNA U3 (ENSSSCG00035047180.1): located in, IEA
- Small nucleolar RNA U3 (ENSSSCG00035059604.1): located in, IEA
- Small nucleolar RNA U3 (ENSSSCG00045027812.1): located in, IEA
- Small nucleolar RNA U3 (ENSSSCG00050001507.1): located in, IEA
- Small nucleolar RNA U3 (ENSSSCG00050008114.1): located in, IEA
- Small nucleolar RNA U3 (ENSSSCG00050043467.1): located in, IEA
- Small nucleolar RNA U3 (ENSSSCG00050043737.1): located in, IEA
- Small nucleolar RNA U3 (ENSSSCG00050043815.1): located in, IEA
- Small nucleolar RNA U3 (ENSSSCG00050075189.1, ENSSSCG00060012436.1, ENSSSCG00065006397.1): located in, IEA
- Small nucleolar RNA U3 (ENSSSCG00055022682.1): located in, IEA
- Small nucleolar RNA U3 (ENSSSCG00055023270.1): located in, IEA
- Small nucleolar RNA U3 (ENSSSCG00060013500.1): located in, IEA
- Small nucleolar RNA U3 (ENSSSCG00060064451.1): located in, IEA
- Small nucleolar RNA U3 (ENSSSCG00060064499.1): located in, IEA
- Small nucleolar RNA U3 (ENSSSCG00060064702.1): located in, IEA
- Small nucleolar RNA U3 (ENSSSCG00070002992.1): located in, IEA
- Small nucleolar RNA U3 (ENSSSCG00070011961.1): located in, IEA
- Small nucleolar RNA U3 (ENSSSCG00070025468.1): located in, IEA
- Small nucleolar RNA U3 (multiple genes): located in, IEA
- snoRNA (ENSSSCG00005000631.1): located in, IEA
- snoRNA (ENSSSCG00005000635.1): located in, IEA
- snoRNA (ENSSSCG00005000761.1): located in, IEA
- snoRNA (ENSSSCG00005002448.1): located in, IEA
- snoRNA (ENSSSCG00005004823.1, ENSSSCG00030005169.1, ENSSSCG00040001070.1, ENSSSCG00050054170.1): located in, IEA
- snoRNA (ENSSSCG00005006477.1, ENSSSCG00015074538.1, ENSSSCG00065049044.1): located in, IEA
- snoRNA (ENSSSCG00005014759.1, ENSSSCG00065051556.1): located in, IEA
- snoRNA (ENSSSCG00005017069.1, ENSSSCG00040014849.1, ENSSSCG00050010807.1, ENSSSCG00060010312.1): located in, IEA
- snoRNA (ENSSSCG00005017597.1, ENSSSCG00025003369.1, ENSSSCG00030014606.1, ENSSSCG00035071969.1): located in, IEA
- snoRNA (ENSSSCG00005020257.1, ENSSSCG00040045812.1, ENSSSCG00050071841.1, ENSSSCG00060073581.1): located in, IEA
- snoRNA (ENSSSCG00005024066.1, ENSSSCG00030015188.1, ENSSSCG00040015288.1, ENSSSCG00045032316.1): located in, IEA
- snoRNA (ENSSSCG00005033041.1): located in, IEA
- snoRNA (ENSSSCG00015020443.1, ENSSSCG00060048993.1): located in, IEA
- snoRNA (ENSSSCG00015034646.1): located in, IEA
- snoRNA (ENSSSCG00015042798.1, ENSSSCG00030021554.1): located in, IEA
- snoRNA (ENSSSCG00015055986.1, ENSSSCG00025018840.1, ENSSSCG00030061857.1, ENSSSCG00070029002.1): located in, IEA
- snoRNA (ENSSSCG00015072021.1, ENSSSCG00040064131.1, ENSSSCG00055004873.1): located in, IEA
- snoRNA (ENSSSCG00025031186.1, ENSSSCG00025031266.1, ENSSSCG00055023221.1, ENSSSCG00055023238.1): located in, IEA
- snoRNA (ENSSSCG00025045882.1): located in, IEA
- snoRNA (ENSSSCG00025046587.1): located in, IEA
- snoRNA (ENSSSCG00025053594.1): located in, IEA
- snoRNA (ENSSSCG00025074569.1, ENSSSCG00030050051.1, ENSSSCG00070017292.1): located in, IEA
- snoRNA (ENSSSCG00025074853.1, ENSSSCG00030061347.1): located in, IEA
- snoRNA (ENSSSCG00030019568.1, ENSSSCG00050051829.1, ENSSSCG00060012986.1): located in, IEA
- snoRNA (ENSSSCG00030049624.1): located in, IEA
- snoRNA (ENSSSCG00030054275.1): located in, IEA
- snoRNA (ENSSSCG00030059958.1): located in, IEA
- snoRNA (ENSSSCG00030062561.1, ENSSSCG00030073391.1): located in, IEA
- snoRNA (ENSSSCG00040002852.1): located in, IEA
- snoRNA (ENSSSCG00040074106.1, ENSSSCG00050000797.1): located in, IEA
- snoRNA (ENSSSCG00040075529.1): located in, IEA
- snoRNA (ENSSSCG00045018752.1): located in, IEA
- snoRNA (ENSSSCG00045025863.1, ENSSSCG00055003933.1): located in, IEA
- snoRNA (ENSSSCG00045031446.1, ENSSSCG00065077435.1): located in, IEA
- snoRNA (ENSSSCG00045037615.1): located in, IEA
- snoRNA (ENSSSCG00050037804.1, ENSSSCG00060027119.1): located in, IEA
- snoRNA (ENSSSCG00050043406.1): located in, IEA
- snoRNA (ENSSSCG00050043663.1): located in, IEA
- snoRNA (ENSSSCG00050043802.1): located in, IEA
- snoRNA (ENSSSCG00050054781.1): located in, IEA
- snoRNA (ENSSSCG00050078257.1, ENSSSCG00060044036.1): located in, IEA
- snoRNA (ENSSSCG00055005595.1): located in, IEA
- snoRNA (ENSSSCG00055023261.1): located in, IEA
- snoRNA (ENSSSCG00060064440.1): located in, IEA
- snoRNA (ENSSSCG00060064463.1): located in, IEA
- snoRNA (ENSSSCG00060064663.1): located in, IEA
- snoRNA (ENSSSCG00060068408.1): located in, IEA
- snoRNA (ENSSSCG00065034720.1): located in, IEA
- snoRNA (ENSSSCG00065037069.1): located in, IEA
- snoRNA (ENSSSCG00065057264.1): located in, IEA
- snoRNA (ENSSSCG00065078792.1): located in, IEA
- snoRNA (ENSSSCG00070003346.1): located in, IEA
- snoRNA (ENSSSCG00070006974.1): located in, IEA
- snoRNA (ENSSSCG00070007486.1): located in, IEA
- snoRNA (ENSSSCG00070016275.1): located in, IEA
- snoRNA (ENSSSCG00070022753.1): located in, IEA
- snoRNA (ENSSSCG00070023176.1): located in, IEA
- snoRNA (ENSSSCG00070023631.1): located in, IEA
- snoRNA (ENSSSCG00070028699.1): located in, IEA
- snoRNA (multiple genes): located in, IEA
- sRNA (ENSSSCG00070015037.1): located in, IEA
- sRNA (ENSSSCG00070015040.1): located in, IEA
- sRNA (ENSSSCG00070015041.1): located in, IEA
- sRNA (ENSSSCG00070015044.1): located in, IEA
- U8 small nucleolar RNA (ENSSSCG00070010106.1): located in, IEA
- uncharacterized LOC100622037 (ENSSSCG00030013376.1): located in, IEA
- uncharacterized LOC100622481 (ENSSSCG00005024170.1): located in, IEA
- uncharacterized LOC100627892 (ENSSSCG00005036897.1): located in, IEA
- uncharacterized LOC100627892 (ENSSSCG00045034047.1): located in, IEA
- uncharacterized LOC100627892 (ENSSSCG00045034047.1, ENSSSCG00065007798.1): located in, IEA
- uncharacterized LOC100739791 (ENSSSCG00030032744.1): located in, IEA

Further genes annotated to more specific terms (73):
WDR36, DKC1, ORC6, RNMT, RPS11, AFF4, CASP6, BAZ1B, INO80C, IP6K2, CNTNAP5, FKBP6, NUAK1, POLR2E, A0A287ARH8, LOC100156985, PSPC1, NFIB, ZNF112, CDK7, TAF4B, RPS8, TRIM41, TIAM2, BNC2,
MLLT1, THYN1, USP44, SESN1, FOXJ2, LEO1, WDR33, BCL9L, POLR2L, RPP21, SMARCA5, KDM4A, DEK, RPS15A, DEAF1, ZNF174, NFKBIE, TAF1D, RPS4X, AKNA, DCAF1, PAK6, RPS7, SMAD7, POLR2F,
CAMK4, POLR1C, CLEC3B, IP6K1, F1SUY3, DEPDC1, FOXA1, NHEJ1, TRAF4, HOXB5, A0A8D1HCE4, CEMIP, RGS22, POLR1D, FSAF1, PPARA, RAE1, GTF3C3, DSN1, RPL21, ESRRA, STOX1, APEX2
